Organism: Sus scrofa
Source: Gene Ontology annotations
Aspect: molecular function
Evidence codes: IBA biological aspect of ancestor; IEA electronic annotation

Genes annotated directly (8):
- B3GALNT2 (beta-1,3-N-acetylgalactosaminyltransferase 2): enables, IEA
- B4GALNT1 (beta-1,4-N-acetyl-galactosaminyltransferase 1): enables, IBA
- B4GALNT2 (beta-1,4-N-acetyl-galactosaminyltransferase 2 (SID blood group)): enables, IBA
- B4GALNT3 (beta-1,4-N-acetyl-galactosaminyltransferase 3): enables, IBA; IEA
- B4GALNT4 (beta-1,4-N-acetyl-galactosaminyltransferase 4): enables, IBA; IEA
- CSGALNACT1 (chondroitin sulfate N-acetylgalactosaminyltransferase 1): enables, IEA
- CSGALNACT2 (chondroitin sulfate N-acetylgalactosaminyltransferase 2): enables, IEA
- LOC110255214 (beta-1,4 N-acetylgalactosaminyltransferase 2): enables, IBA

Further genes annotated to more specific terms (24):
- B3GALNT1 (beta-1,3-N-acetylgalactosaminyltransferase 1)
- CHSY1 (chondroitin sulfate synthase 1)
- CHSY3 (chondroitin sulfate synthase 3)
- EXTL2 (exostosin like glycosyltransferase 2)
- GALNT1 (polypeptide N-acetylgalactosaminyltransferase 1)
- GALNT10 (polypeptide N-acetylgalactosaminyltransferase 10)
- GALNT11 (polypeptide N-acetylgalactosaminyltransferase 11)
- GALNT12 (polypeptide N-acetylgalactosaminyltransferase 12)
- GALNT13 (polypeptide N-acetylgalactosaminyltransferase 13)
- GALNT14 (polypeptide N-acetylgalactosaminyltransferase 14)
- GALNT15 (polypeptide N-acetylgalactosaminyltransferase 15)
- GALNT16 (polypeptide N-acetylgalactosaminyltransferase 16)
- GALNT17 (polypeptide N-acetylgalactosaminyltransferase 17)
- GALNT18 (polypeptide N-acetylgalactosaminyltransferase 18)
- GALNT2 (polypeptide N-acetylgalactosaminyltransferase 2)
- GALNT3 (polypeptide N-acetylgalactosaminyltransferase 3)
- GALNT4 (polypeptide N-acetylgalactosaminyltransferase 4)
- GALNT5 (polypeptide N-acetylgalactosaminyltransferase 5)
- GALNT6 (polypeptide N-acetylgalactosaminyltransferase 6)
- GALNT7 (polypeptide N-acetylgalactosaminyltransferase 7)
- GALNT8 (polypeptide N-acetylgalactosaminyltransferase 8)
- GALNT9 (polypeptide N-acetylgalactosaminyltransferase 9)
- GALNTL6 (polypeptide N-acetylgalactosaminyltransferase like 6)
- LOC100517735

GO term: acetylgalactosaminyltransferase activity
Catalysis of the transfer of an N-acetylgalactosaminyl residue from UDP-N-acetyl-galactosamine to an oligosaccharide.
Identifier: GO:0008376
Synonyms: GalNAc transferase activity
Parent terms: is a UDP-glycosyltransferase activity; is a hexosyltransferase activity
Child terms with annotated genes: (N-acetylneuraminyl)-galactosylglucosylceramide N-acetylgalactosaminyltransferase activity (1); polypeptide N-acetylgalactosaminyltransferase activity (19); N-acetyl-beta-glucosaminyl-derivative 4-beta-N-acetylgalactosaminyltransferase activity (2); alpha-1,4-N-acetylgalactosaminyltransferase activity (1); glucuronylgalactosylproteoglycan 4-beta-N-acetylgalactosaminyltransferase activity (3); glucuronosyl-N-acetylgalactosaminyl-proteoglycan 4-beta-N-acetylgalactosaminyltransferase activity (5); galactosylgalactosylglucosylceramide beta-D-acetylgalactosaminyltransferase activity (1)
